Set: H3K4me1_Fetal Lung (part 2 of 2)
Species: Homo sapiens
Database: Harmonizome dataset Roadmap Epigenomics Histone Modification Site Profiles
Set type: histone modification site profile
Association: gene-histone modification site profile associations by modification of histone near gene in cell or tissue
Measurement: histone DNA-binding by ChIP-seq

Genes, continued:
MEGF10, MELTF, MELTF-AS1, MESP1, MESP2, METAP1D, METTL1, METTL14, METTL15, METTL21A, METTL23, METTL24, METTL26, METTL2B, METTL3, METTL4, METTL6, MFAP3, MFAP3L, MFAP4, MFN1, MFSD2A, MFSD2B, MFSD6, MGAT5B,
MGC2889, MIA-RAB4B, MIA2, MICOS13, MIMS1, MINAR1, MINDY1, MINPP1, MIR1-1, MIR1-1HG, MIR101-2, MIR1204, MIR1207, MIR1250, MIR1251, MIR1258, MIR125A, MIR125B1, MIR1262, MIR1284, MIR1301, MIR135B, MIR1470, MIR1471, MIR152,
MIR155HG, MIR199A1, MIR199B, MIR205, MIR2052, MIR2110, MIR2682, MIR296, MIR301A, MIR3074, MIR3131, MIR3136, MIR3145, MIR3148, MIR3154, MIR3183, MIR3199-1, MIR31HG, MIR335, MIR3649, MIR3666, MIR3678, MIR375, MIR378D2, MIR3914-1,
MIR3926-2, MIR3977, MIR4251, MIR4256, MIR4260, MIR4276, MIR4289, MIR4326, MIR4426, MIR4429, MIR4434, MIR4453HG, MIR4479, MIR4488, MIR4519, MIR4530, MIR4645, MIR4657, MIR4664, MIR4708, MIR4713, MIR4714, MIR4715, MIR4750, MIR4752,
MIR4754, MIR4783, MIR4794, MIR4798, MIR4799, MIR532, MIR548M, MIR591, MIR596, MIR600, MIR623, MIR638, MIR641, MIR647, MIR661, MIR92B, MIR933, MIRLET7A1, MIRLET7F1, MIS18A, MITD1, MITF, MKNK1, MKS1, MLF1,
MLKL, MLNR, MLPH, MMAB, MME, MMEL1, MMP25, MMP27, MN1, MNMIP1, MNS1, MOAP1, MOB2, MOB4, MOCS1, MOCS2, MOCS3, MOGAT1, MON1B, MORC2, MORC2-AS1, MORN2, MOS, MPHOSPH10, MPI,
MPND, MPP2, MPP3, MPP4, MPV17, MPV17L2, MPZL2, MREG, MRI1, MRM1, MRNIP, MROH8, MRPL1, MRPL12, MRPL15, MRPL2, MRPL20, MRPL21, MRPL22, MRPL30, MRPL32, MRPL38, MRPL39, MRPL43, MRPL47,
MRPL48, MRPL55, MRPL57, MRPL9, MRPS12, MRPS15, MRPS16, MRPS18C, MRPS2, MRPS21, MRPS23, MRPS7, MRS2, MRTFA, MRTO4, MSH2, MSH3, MSL3, MSRA, MSRB3, MSS51, MST1, MST1P2, MSX2, MSX2P1,
MT1A, MT1F, MT1H, MT2A, MT3, MTCH2, MTCL3, MTFR2, MTHFD2L, MTHFS, MTIF2, MTMR11, MTMR12, MTMR7, MTNR1A, MTNR1B, MTREX, MTRFR, MTRR, MTX1, MTX3, MUS81, MUSTN1, MUTYH, MVB12A,
MVD, MVK, MX1, MXD1, MXI1, MYADM, MYBL1, MYBL2, MYCBP, MYCBP2, MYCBPAP, MYCNOS, MYF6, MYG1, MYH11, MYH7B, MYL9, MYLK4, MYO15B, MYO1C, MYO3B, MYO5A, MYOM2, MYOM3, MYRF,
MYRIP, MZF1, MZT1, MZT2A, N4BP2L1, NAA38, NAALAD2, NABP2, NACA, NALF1, NAPRT, NAT10, NAT16, NAT8, NATD1, NAXD, NAXE, NBPF10, NCAPD2, NCAPH2, NCCRP1, NCDN, NCMAP, NCOA7, NCOR1,
NDC80, NDRG4, NDST1, NDST3, NDST4, NDUFA11, NDUFA13, NDUFA3, NDUFA6, NDUFAF4, NDUFAF6, NDUFAF8, NDUFB5, NDUFB9, NDUFS1, NDUFS2, NDUFS3, NDUFS5, NDUFS8, NDUFV1, NEFH, NEFL, NEFM, NEIL2, NEIL3,
NEK10, NEK3, NEK8, NELL1, NENF, NEO1, NEU1, NEURL2, NEURL4, NFATC2, NFE2, NFKBIB, NFKBIZ, NGDN, NGF, NGLY1, NHLRC1, NHLRC3, NHLRC4, NHSL1-AS1, NHSL2, NIBAN1, NIBAN2, NIBAN3, NIF3L1,
NIM1K, NIP7, NIPAL1, NIPSNAP1, NIPSNAP3A, NIPSNAP3B, NISCH, NIT2, NKAIN1, NKAIN3, NKIRAS1, NKIRAS2, NKRF, NKX2-1, NKX6-1, NLRP14, NLRX1, NMB, NME5, NME6, NME7, NMI, NMRAL2P, NMT2, NMU,
NMUR1, NMUR2, NNAT, NOC2L, NOC4L, NOL3, NOL4, NOL6, NOL7, NOL8, NOL9, NOLC1, NOP14, NOP2, NOP9, NPAS1, NPAT, NPB, NPDC1, NPFFR1, NPHP1, NPL, NPM2, NPPC, NPTX1,
NPY, NPY1R, NPY2R, NPY5R, NQO1, NR1H3, NR1H4, NR2C2AP, NRARP, NRCAM, NRG1, NRG3, NRG4, NRGN, NRIP2, NRIP3, NRK, NRP1, NRROS, NSL1, NSMAF, NSMCE1, NSMF, NSUN2, NSUN7,
NT5C, NT5C1A, NT5DC2, NTNG2, NTRK1, NUBP1, NUBP2, NUDC, NUDCD1, NUDCD2, NUDT15, NUDT16, NUDT16L2P, NUDT17, NUDT18, NUDT22, NUDT6, NUDT8, NUFIP1, NUMA1, NUP107, NUP210L, NUP62, NUP85, NUP93,
NXF1, NXPH1, NXPH3, NXT1, OASL, ODAD4, ODR4, OFD1, OGDHL, OGFOD3, OLA1, OLFM3, OLMALINC, OPA1, OPA3, OPCML, OPTN, OR2F2, OR9Q1, ORAI2, ORC3, OS9, OSBP2, OSBPL1A, OSBPL6,
OSGEPL1, OSMR, OSR1, OSTM1, OTUD4, OVCA2, OXGR1, OXLD1, OXNAD1, OXSM, P2RX6, P2RX7, P2RY13, P2RY2, P3H1, P3H2, P3H4, P4HA1, PA2G4P4, PAAF1, PABIR2, PABPC1L, PABPC4L, PACRGL, PACS1,
PACSIN3, PAF1, PAFAH2, PAIP2B, PAK5, PALB2, PALM2AKAP2, PALM3, PAM, PAN2, PAOX, PAPSS2, PARD6G, PARP14, PARP2, PARP6, PARPBP, PARS2, PARVB, PASK, PATL1, PATL2, PAX7, PAX9, PAXIP1,
PC, PCBD1, PCCA, PCCB, PCDH15, PCDH17, PCDH20, PCDH8, PCDHAC1, PCDHAC2, PCED1A, PCK1, PCK2, PCLO, PCMT1, PCNX2, PCNX4, PCOLCE2, PCOTH, PCP4L1, PCSK7, PCSK9, PDAP1, PDCD2, PDE1C,
PDE3A, PDE4C, PDE4DIP, PDE8B, PDE9A, PDGFD, PDHB, PDK3, PDLIM3, PDSS1, PDX1, PDZD9, PEAK3, PEBP1, PEBP4, PECR, PEF1, PEG10, PENK, PEPD, PES1, PET100, PEX11G, PEX13, PEX19,
PEX26, PEX5, PEX5L, PFAS, PFKP, PGAM5, PGAP3, PGAP6, PGBD1, PGC, PGGHG, PGLS, PGM1, PGM2, PGPEP1, PHACTR2, PHAF1, PHB1, PHETA1, PHF10, PHF7, PHKA2, PHKG1, PHLDA2, PHOSPHO1,
PHOSPHO2, PHOSPHO2-KLHL23, PHOX2A, PHYHIP, PHYHIPL, PI15, PI4KA, PIANP, PIBF1, PICALM, PICK1, PIGB, PIGK, PIGP, PIGU, PIGW, PIGY, PIGZ, PIK3AP1, PIK3C2B, PIK3CD, PIKFYVE, PIM2, PIP5K1B, PIPOX,
PITHD1, PITX1, PITX3, PJA2, PKD1L1, PKD2L2, PKHD1L1, PKIA, PKN1, PKNOX1, PKP2, PKP3, PLA2G1B, PLA2G2A, PLA2G4B, PLA2G4D, PLA2G5, PLAAT5, PLAC9, PLAGL1, PLAUR, PLBD2, PLCB2, PLCH1, PLCL1,
PLCXD1, PLCXD2, PLCXD3, PLD1, PLD3, PLD5, PLEKHA1, PLEKHA7, PLEKHD1, PLEKHG5, PLEKHG7, PLEKHM3, PLGRKT, PLIN2, PLIN3, PLLP, PLOD3, PLPP4, PLPPR1, PLPPR4, PLPPR5, PLRG1, PLS3, PMAIP1, PMM2,
PNKD, PNMA2, PNO1, PNPLA2, PNPLA3, PNPLA4, PNPLA7, PNPO, POC1A, PODNL1, PODXL, POLD3, POLDIP2, POLE4, POLM, POLR1A, POLR1C, POLR1H, POLR2A, POLR2F, POLR2I, POLR3F, POLR3K, POLRMT, POM121L2,
POMT1, POP4, POSTN, POU2AF1, POU2F3, POU4F2, POU4F3, PP14571, PPA1, PPARG, PPARGC1A, PPCS, PPFIA2, PPFIA3, PPHLN1, PPIB, PPIC, PPID, PPIF, PPIH, PPIL1, PPIL2, PPIL3, PPIL6, PPM1H,
PPM1L, PPME1, PPP1R16B, PPP1R1A, PPP1R1C, PPP1R3D, PPP1R42, PPP1R7, PPP1R9B, PPP2R5C, PPP2R5E, PPP4R1L, PPP4R4, PQBP1, PRDM1, PRDM10-DT, PRDM14, PRDM8, PRDX6, PREX2, PRIMA1, PRKAA1, PRKAA2, PRKACB, PRKAG1,
PRKAG2, PRKAR1A, PRKAR2B, PRKCD, PRKCH, PRKCQ, PRKN, PRKRIP1, PRM3, PRMT7, PRMT9, PRNP, PROK2, PRORSD1P, PRP4K, PRPF6, PRPH, PRR14, PRR19, PRR35, PRR5-ARHGAP8, PRR7, PRRC1, PRRG1, PRRG4,
PRRT1, PRRT3, PRRT4, PRRX1, PRSS3, PRUNE1, PRUNE2, PSEN1, PSMA2, PSMB10, PSMC2, PSMC3IP, PSMC4, PSMD13, PSMD5, PSMD7, PSMD9, PSORS1C2, PSTPIP2, PTCD1, PTCD2, PTCD3, PTCHD4, PTENP1, PTGER1,
PTGFR, PTGIS, PTGR1, PTGR2, PTH2R, PTHLH, PTMS, PTN, PTPA, PTPN5, PTPRE, PTPRO, PTPRQ, PTPRT, PTPRVP, PTTG1, PTTG2, PUS10, PUS3, PWP1, PXDNL, PXMP4, PYCR1, PYGL, PYROXD2,
QARS, QNG1, QPCT, QPCTL, RAB15, RAB29, RAB2B, RAB30, RAB39A, RAB3C, RAB42, RAB9A, RABEP1, RABEP2, RABGEF1, RAC3, RACGAP1, RAD1, RAD17, RAD18, RAD51, RAD51AP1, RAD51AP2, RAD51C, RAD54L,
RAD9A, RAET1K, RAET1L, RAI14, RALGAPB, RALGPS2, RALYL, RAMAC, RAMP2, RANBP10, RANBP3L, RANGAP1, RAP1GAP, RAP1GDS1, RAPGEF2, RAPGEF4, RAPGEF6, RARS2, RASA1, RASEF, RASGRF1, RASGRP1, RASSF6, RASSF9, RAVER1,
RBBP5, RBFA, RBKS, RBM12B-AS1, RBM17, RBM19, RBM24, RBM34, RBM42, RBM47, RBM5-AS1, RBM8A, RBP4, RBP7, RBPMS2, RBSN, RCAN3, RCBTB1, RCE1, RCSD1, RDH13, REEP2, REEP4, REEP6, RELA,
RELCH, RELN, REM1, RETREG1, RETREG2, RFC3, RFESD, RFK, RFNG, RFT1, RFX6, RFXANK, RGL2, RGS10, RGS11, RGS14, RGS17, RGS9, RGS9BP, RHBDD2, RHBDF1, RHBDL2, RHCG, RHEBL1, RHNO1,
RHOBTB1, RHPN1-AS1, RIC3, RIMKLA, RIMS3, RIPK1, RIPK2, RIPK3, RIPOR3, RIPPLY2, RIT1, RITA1, RMP64, RMST, RNASE4, RNASEH1, RNASEL, RND2, RNF123, RNF135, RNF152, RNF180, RNF186, RNF214, RNF25,
RNF32, RNF32-DT, RNF4, RNF43, RNGTT, RNMT, RNPC3, RNPS1, RNU4ATAC, ROBO1, ROBO3, ROPN1L, RPAP1, RPAP2, RPAP3, RPF2, RPIA, RPL15, RPL23A, RPL23AP53, RPL38, RPL39L, RPL4, RPL7A, RPL7L1,
RPL8, RPL9, RPLP0P2, RPP40, RPPH1, RPRML, RPS27L, RPS5, RPS6KA2, RPS6KA4, RPS6KA5, RPS6KB1, RPUSD1, RPUSD3, RRAGC, RRAGD, RRAS, RRN3, RRP12, RRP1B, RRP7A, RRP9, RSAD2, RSF1, RSL1D1,
RSPH1, RSPH3, RSPH4A, RSU1, RTEL1, RTEL1-TNFRSF6B, RTL8B, RTN1, RTN4RL2, RTTN, RUBCN, RUNDC1, RUNDC3A, RUNDC3B, RUVBL1, RWDD4, S100A1, S100A11, S100A16, S1PR2, S1PR5, SACK1A, SACK1B, SAMD4A, SAMM50,
SAP130, SARM1, SARS2, SASS6, SAXO2, SAXO6, SCAND3, SCARB1, SCARNA16, SCARNA22, SCD5, SCGB2B2, SCGB3A1, SCLT1, SCLY, SCN3B, SCN5A, SCN8A, SCNN1A, SCP2, SCRT2, SCUBE2, SDC1, SDE2, SDF2L1,
SDF4, SDHAF4, SDHAP3, SDK1, SDS, SDSL, SEC14L1, SEC14L5, SEC22C, SEC24A, SEC24C, SEC61A2, SELENOM, SELENOP, SEMA4B, SEMA6D, SEPHS2, SEPSECS, SEPTIN1, SEPTIN12, SEPTIN3, SERBP1, SERF2, SERGEF, SERHL2,
SERINC4, SERPINA5, SERPINB8, SERPIND1, SERPINF2, SETD1A, SETD6, SETD9, SETDB1, SEZ6, SEZ6L, SEZ6L2, SF3B4, SF3B6, SFRP1, SFT2D3, SFTPD, SFXN1, SFXN4, SGCD, SGCG, SGIP1, SGK1, SGSH, SGTA,
SGTB, SH2B2, SH2D6, SH2D7, SH3BGRL2, SH3BGRL3, SH3D19, SH3GL2, SH3RF3, SHANK3, SHC4, SHD, SHE, SHF, SHISA4, SHISA5, SHISA9, SHISAL2B, SHOX2, SHQ1, SHROOM3, SIGLEC9, SIRAL2, SIRPA, SIRT2,
SIRT3, SIRT5, SIRT6, SIX6, SKA1, SKA3, SKOR1, SLC10A2, SLC10A7, SLC12A3, SLC12A8, SLC12A9, SLC16A13, SLC16A14, SLC16A4, SLC16A6, SLC16A9, SLC17A2, SLC17A5, SLC17A7, SLC18B1, SLC1A1, SLC22A17, SLC22A24, SLC22A3,
SLC22A31, SLC22A4, SLC25A12, SLC25A15, SLC25A17, SLC25A18, SLC25A19, SLC25A20, SLC25A23, SLC25A34, SLC25A35, SLC25A40, SLC25A44, SLC25A48, SLC25A53, SLC25A6, SLC26A11, SLC26A2, SLC26A4, SLC26A5, SLC26A6, SLC26A7, SLC27A1, SLC27A2, SLC27A3,
SLC27A4, SLC27A6, SLC29A2, SLC2A13, SLC2A3, SLC2A4, SLC2A5, SLC2A6, SLC30A1, SLC30A10, SLC30A2, SLC30A6, SLC30A9, SLC33A2, SLC34A2, SLC35A3, SLC35B4, SLC35D3, SLC35D4, SLC35E4, SLC35F1, SLC35F2, SLC35F6, SLC35G2, SLC37A2,
SLC38A7, SLC38A9, SLC39A1, SLC39A14, SLC3A2, SLC45A2, SLC46A2, SLC47A1, SLC49A3, SLC4A3, SLC4A8, SLC50A1, SLC52A2, SLC5A9, SLC66A1, SLC66A3, SLC67A1, SLC6A4, SLC6A9, SLC71A1, SLC7A1, SLC7A10, SLC7A11, SLC7A2, SLC7A6OS,
SLC7A7, SLC8A2, SLC9A2, SLC9A3-OT1, SLC9A8, SLC9A9, SLC9B1, SLC9B2, SLCO2A1, SLEAR, SLF2, SLFN11, SLFN12L, SLFN13, SLIT2-IT1, SLITRK5, SLN, SLX4, SMARCB1, SMC2, SMC5, SMC6, SMIM20, SMIM26, SMIM29,
SMIM7, SMOC2, SMYD3, SNAI3, SNAP25, SNAPC5, SNAPIN, SNCAIP, SNCB, SNHG20, SNHG32, SNHG7, SNORA10, SNORA13, SNORA16A, SNORA21, SNORA33, SNORA37, SNORA38, SNORA44, SNORA52, SNORA6, SNORA64, SNORA70, SNORA71D,
SNORA71E, SNORA7A, SNORA7B, SNORD105, SNORD110, SNORD139, SNORD17, SNORD22, SNORD25, SNORD26, SNORD31, SNORD32A, SNORD36B, SNORD38A, SNORD42A, SNORD45A, SNORD45B, SNORD46, SNORD4B, SNORD54, SNORD58C, SNORD59A, SNORD60, SNORD65, SNORD72,
SNORD74, SNORD78, SNORD79, SNORD83A, SNORD96A, SNPH, SNRNP25, SNRPD2, SNRPE, SNTA1, SNTB2, SNTG2, SNX14, SNX15, SNX2, SNX32, SOAT2, SOCS4, SOFU1, SON, SORCS1, SORCS3, SOX21, SOX8, SOX9,
SP140L, SP2, SP9, SPACA3, SPACA6, SPAG5, SPAG5-AS1, SPAG7, SPAST, SPATA13, SPATA18, SPATA2, SPATA24, SPATA33, SPATA6, SPATS1, SPATS2L, SPC24, SPC25, SPCS1, SPDL1, SPDYA, SPECC1, SPEM1, SPEN-AS1,
SPHK1, SPIB, SPIRE2, SPMIP4, SPOCK3, SPPL2A, SPR, SPRYD7, SPSB3, SPTB, SPTSSB, SRCAP, SRD5A1, SRFBP1, SRM, SRP54, SRP72, SRPRA, SRSF11, SRSF2, SRXN1, SSC4D, SSH2, SSH3, SSMEM1,
SSNA1, SSR1, SSR4, SSX2IP, ST3GAL3, ST3GAL5, ST6GALNAC2, ST7L, ST8SIA4, STAC, STAP2, STAR, STARD10, STARD8, STBD1, STEAP2, STK10, STK32B, STK32C, STK33, STK36, STK40, STON1, STON1-GTF2A1L, STPG1,
STPG2, STRA8, STRADA, STRIP2, STS, STT3A, STUB1, STX11, STX12, STX18, STX4, STX8, STYK1, STYXL1, STYXL2, SUFU, SUGP2, SUGT1P3, SULF2, SULT1A2, SULT1C2, SULT1C4, SUMF1, SUMF2, SUPT20H,
SUPT4H1, SUSD1, SUV39H1, SUV39H2, SV2C, SVBP, SYBU, SYCN, SYCP2, SYDE2, SYN2, SYN3, SYNC, SYNGR4, SYT13, SYT15, SYT9, SYVN1, SZRD1, SZT2, TAC4, TACO1, TACR3, TADA3, TAF10,
TAF13, TAF4, TAF6L, TAF9, TAFA4, TANC1, TANK, TAPBPL, TARS3, TAS1R1, TATDN1, TATDN3, TBC1D1, TBC1D10C, TBCB, TBCC, TBCE, TBCK, TBK1, TBL1X, TBP, TBPL1, TBX20, TBXA2R, TCEAL1,
TCEAL8, TCEANC, TCF21, TCF24, TCF3, TCF7, TCN2, TDP1, TDRD7, TDRKH, TECPR2, TEDC2, TEF, TEFM, TEK, TEKT1, TEKT2, TEKT3, TEKTIP1, TEP1, TEPSIN, TERT, TESK1, TET2, TET3,
TEX10, TEX22, TEX26, TEX261, TEX264, TFAP2C, TFAP4, TFIP11, TFPT, TFR2, TGFA, TGFB1I1, TGIF1, TGIF2, TGM2, THAP2, THAP3, THAP4, THAP7, THAP7-AS1, THAP8, THBS2, THBS4, THEM5, THEM6,
THNSL1, THOC1, THRA, THUMPD2, THYN1, TIAM2, TIGAR, TIGD2, TIGD5, TIGD7, TIMM17B, TIMM29, TIMM44, TIMM50, TIMP4, TIRAP, TJP2, TKFC, TLCD3A, TLCD3B, TLE2, TLL2, TLR1, TLR2, TLR3,
TLR7, TLR9, TM2D2, TM6SF1, TM6SF2, TM9SF1, TMC5, TMCO1, TMED1, TMED5, TMEFF2, TMEM117, TMEM120A, TMEM120B, TMEM127, TMEM128, TMEM138, TMEM139, TMEM143, TMEM145, TMEM14C, TMEM161A, TMEM161B, TMEM163, TMEM169,
TMEM171, TMEM176B, TMEM179, TMEM186, TMEM192, TMEM196, TMEM215, TMEM221, TMEM234, TMEM240, TMEM242, TMEM266, TMEM267, TMEM272, TMEM38B, TMEM40, TMEM51, TMEM52, TMEM54, TMEM61, TMEM63C, TMEM67, TMEM72, TMEM79, TMEM80,
TMEM9, TMEM95, TMEM97, TMEM9B, TMIE, TMOD2, TMOD4, TMPPE, TMPRSS12, TMPRSS5, TMT1B, TMTC2, TMTC4, TNFAIP1, TNFAIP6, TNFRSF10C, TNFRSF11A, TNFRSF11B, TNFRSF4, TNFRSF8, TNFRSF9, TNFSF12, TNFSF12-TNFSF13, TNFSF13B, TNFSF18,
TNFSF9, TNIP1, TOB1, TOGARAM2, TOMM20L, TOMM40, TOMM40L, TOMM5, TOP2A, TOPBP1, TOPORS, TOR2A, TOR3A, TOR4A, TOX4, TP53, TP53INP2, TPD52, TPD52L1, TPD52L2, TPK1, TPM4, TPMT, TPP1, TPR,
TRAF2, TRAIP, TRAM1L1, TRAPPC1, TRAPPC10, TRAPPC11, TRAPPC12, TRAPPC13, TRAPPC2, TRAPPC2B, TRAPPC2L, TRAPPC3, TRAPPC3L, TRAPPC4, TRAPPC5, TRAPPC9, TRDMT1, TRHDE, TRHR, TRIM14, TRIM17, TRIM2, TRIM21, TRIM23, TRIM36,
TRIM37, TRIM44, TRIM56, TRIM6-TRIM34, TRIM61, TRIM66, TRIM7, TRIM71, TRIOBP, TRIP10, TRIP12, TRIP6, TRIR, TRMT10A, TRMT11, TRMT13, TRMT6, TRNP1, TROAP, TRPA1, TRPC4, TRPC6, TRPM3, TRPV3, TSC1,
TSC22D3, TSEN15, TSG101, TSHR, TSHZ2, TSLIG3A, TSNARE1, TSPAN15, TSPAN16, TSPAN5, TSPOAP1, TSR3, TSSC4, TTC12, TTC13, TTC16, TTC23L, TTC29, TTC3, TTC39C, TTC4, TTC7A, TTC7B, TTF2, TTI2,
TTK, TTLL1, TTLL11, TTLL13, TTLL3, TTLL5, TTLL9, TTPAL, TUBA1B, TUBA8, TUBB3, TUBB4A, TUBD1, TUBE1, TUBGCP3, TUBGCP4, TUBGCP5, TUFM, TUSC1, TWIST1, TWNK, TXK, TXLNG, TXN2, TXNDC16,
TYW2, UBA6, UBAP2, UBAP2L, UBASH3B, UBE2A, UBE2D2, UBE2D4, UBE2M, UBL3, UBL5, UBLCP1, UBN1, UBR7, UBXN1, UBXN10, UBXN2A, UBXN8, UCHL1, UCHL3, UCK1, UCKL1-AS1, UCP1, UFD1, UGT2B7,
UGT3A2, ULBP1, ULK3, ULK4, UNC50, UNC5A, UNC5C, UPB1, UPK2, UPK3B, UPP1, UQCC1, UQCR10, UQCR11, UQCRQ, URB1, URB1-DT, URGCP, UROD, UROS, USE1, USF3, USP15, USP18, USP20,
USP31, USP34, USP37, USP4, USP40, USP42, USP43, USP51, USP54, UTP20, UTP4, UVSSA, VAMP4, VAMP5, VAV3, VAX1, VCF2, VCL, VCPKMT, VDAC1, VDAC2, VEGFD, VEZF1, VGLL4, VIPAS39,
VIPR2, VIRMA, VMA12, VMA22, VNN3P, VPS16, VPS26C, VPS28, VPS33A, VPS33B, VPS45, VPS4B, VRK3, VRTN, VSIG10, VSTM2A, VWA1, VWA3B, VWA5A, VWA5B2, VWCE, VWDE, WASF2, WBP11, WDFY3,
WDPCP, WDR11, WDR18, WDR19, WDR26, WDR3, WDR4, WDR5, WDR5B, WDR6, WDR62, WDR7, WDR74, WDR76, WDSUB1, WFDC2, WFDC3, WHAMM, WIF1, WNK3, WNT3, WNT3A, WNT9B, WSCD2, WWOX,
XAB2, XPNPEP2, XPOT, XRCC2, XRN2, YBX2, YEATS4, YIPF1, YIPF2, YIPF3, YME1L1, YPEL2, YRDC, YWHAH-AS1, YWHAZ, ZAR1, ZBED3, ZBTB16, ZBTB26, ZBTB4, ZBTB47, ZBTB49, ZBTB8B, ZC2HC1C, ZC3H10,
ZC3H14, ZC3H4, ZCRB1, ZDBF2, ZDHHC11, ZDHHC12, ZDHHC21, ZDHHC23, ZDHHC8BP, ZFAND2A, ZFP28, ZFP3, ZFP30, ZFP37, ZFP69B, ZFP82, ZFPL1, ZFYVE19, ZFYVE21, ZFYVE27, ZIC1, ZIC3, ZIK1, ZKSCAN2, ZMAT3,
ZMYM1, ZNF106, ZNF112, ZNF12, ZNF132, ZNF133, ZNF141, ZNF142, ZNF146, ZNF148, ZNF160, ZNF165, ZNF17, ZNF174, ZNF177, ZNF18, ZNF181, ZNF185, ZNF195, ZNF202, ZNF214, ZNF219, ZNF222, ZNF225, ZNF229,
ZNF230, ZNF232, ZNF233, ZNF235, ZNF24, ZNF251, ZNF26, ZNF260, ZNF263, ZNF266, ZNF271P, ZNF280D, ZNF284, ZNF30, ZNF324, ZNF324B, ZNF343, ZNF345, ZNF354C, ZNF358, ZNF365, ZNF382, ZNF385B, ZNF397, ZNF398,
ZNF41, ZNF410, ZNF416, ZNF425, ZNF426, ZNF432, ZNF436, ZNF438, ZNF440, ZNF445, ZNF446, ZNF45, ZNF461, ZNF473, ZNF483, ZNF486, ZNF488, ZNF491, ZNF501, ZNF502, ZNF510, ZNF513, ZNF524, ZNF525, ZNF527,
ZNF528, ZNF529, ZNF544, ZNF546, ZNF547, ZNF559, ZNF559-ZNF177, ZNF561, ZNF564, ZNF568, ZNF571, ZNF573, ZNF576, ZNF577, ZNF582, ZNF584, ZNF589, ZNF594, ZNF596, ZNF605, ZNF613, ZNF619, ZNF620, ZNF621, ZNF653,
ZNF660, ZNF668, ZNF670, ZNF670-ZNF695, ZNF671, ZNF677, ZNF678, ZNF688, ZNF689, ZNF696, ZNF70, ZNF701, ZNF702P, ZNF703, ZNF706, ZNF717, ZNF746, ZNF747, ZNF75A, ZNF763, ZNF765, ZNF767P, ZNF772, ZNF778, ZNF782,
ZNF784, ZNF786, ZNF79, ZNF790, ZNF793, ZNF800, ZNF804A, ZNF804B, ZNF808, ZNF815P, ZNF816, ZNF816-ZNF321P, ZNF829, ZNF835, ZNF846, ZNF853, ZNF862, ZNF875, ZNF883, ZNHIT1, ZNHIT3, ZP3, ZRANB2-AS1, ZRANB3, ZSCAN16,
ZSCAN22, ZSCAN25, ZSCAN30, ZSCAN32, ZSWIM2, ZSWIM5, ZYG11A
